# sinoatrial node cell fate commitment

Organism: Gallus gallus
Source: Gene Ontology annotations
Aspect: biological process
Evidence codes: IEA electronic annotation

The commitment of cells to sinoatrial (SA) node cell fates and their capacity to differentiate into SA node cells. SA node cells are pacemaker cells that are found in the sinoatrial node.

Genes annotated directly (1):
- TBX18 (T-box transcription factor 18): involved in, IEA

Identifier: GO:0060930
Synonyms: SA node cell commitment; SAN cell commitment
Parent terms: is a cardiac pacemaker cell fate commitment; part of sinoatrial node cell differentiation
